HMGB1 and IL1B in Neuroinflammation
Homo sapiens, Enrichr library Elsevier Pathway Collection

Set type: genes taking part in a curated pathway
Resource: http://www.transgene.ru/disease-pathways/

Genes (23):
- CASP1 (caspase 1)
- CCL2 (C-C motif chemokine ligand 2)
- CHUK (component of inhibitor of nuclear factor kappa B kinase complex)
- HMGB1 (high mobility group box 1)
- IKBKB (inhibitor of nuclear factor kappa B kinase subunit beta)
- IKBKE (inhibitor of nuclear factor kappa B kinase subunit epsilon)
- IKBKG (inhibitor of nuclear factor kappa B kinase regulatory subunit gamma)
- IL1B (interleukin 1 beta)
- IL1R1 (interleukin 1 receptor type 1)
- IL1RAP (interleukin 1 receptor accessory protein)
- IL6 (interleukin 6)
- IRAK1 (interleukin 1 receptor associated kinase 1)
- IRAK4 (interleukin 1 receptor associated kinase 4)
- MAP3K7 (mitogen-activated protein kinase kinase kinase 7)
- MYD88 (MYD88 innate immune signal transduction adaptor)
- NFKBIA (NFKB inhibitor alpha)
- SP3 (Sp3 transcription factor)
- TICAM1 (TIR domain containing adaptor molecule 1)
- TICAM2 (TIR domain containing adaptor molecule 2)
- TIRAP (TIR domain containing adaptor protein)
- TLR4 (toll like receptor 4)
- TNF (tumor necrosis factor)
- TRAF6 (TNF receptor associated factor 6)
